Disease: melorheostosis
Species: Danio rerio
Database: Alliance of Genome Resources disease annotations
Description: An osteosclerosis that has material basis in a mutation of the LEMD3 gene which results in a hyperdense bony cortex.
Identifier: DOID:4253
Synonyms: MEL; Melorheostoses; MELORHEOSTOSIS, ISOLATED; MELORHEOSTOSIS, ISOLATED, SOMATIC MOSAIC; Melorheostosis of Leri
Parent terms: is a osteosclerosis
Evidence codes: IEA electronic annotation

Associated genes (1):
- map2k1 (mitogen-activated protein kinase kinase 1): implicated via orthology, IEA based on MAP2K1 (Hsa)
